Gene list: abnormality of iron homeostasis
Species: Homo sapiens
Database: Harmonizome dataset GWASdb SNP-Phenotype Associations
Description: An abnormality of the homeostasis (concentration) of iron cation. (Human Phenotype Ontology, HP_0011031)
Link: http://jjwanglab.org/gwasdb/gwasdb2/gwasdb2/go_trait/HP:0011031
Set type: phenotype
Association: gene-phenotype associations by manual GWAS curation
Measurement: genetic association by data aggregation from genome-wide association and other genetic association studies

Genes (228):
TF, PCSK7, SIK3, PAFAH1B2, SIDT2, RAB6B, TAGLN, TMPRSS6, HFE, SRPRB, APOA5, ZPR1, BUD13, APOA4, SELENBP1, SLC17A1, CDV3, TFR2, CARMIL1, LINC00536, TYR, ABCG5, ADRA1A, MDN1, TRAK1,
TTC7B, LUZP2, KLHL13, TCERG1L, TMEM132C, KLF12, AGBL1, KIRREL1, SERPINA9, PLXDC2, PARD3B, PLEKHH2, PRPSAP2, MAD1L1, LRRC17, RUNX1, RFC3, TENM4, LMBRD1, GPHN, DLG2, ARSB, GHR, TAF15, KIAA1217,
UNC5C, SHC4, ITPR2, AKAP6, ST6GALNAC6, ACBD3, STOM, SERPINA5, ATXN1, RBFOX1, COL27A1, LRRC3B, DOCK1, PHIP, NCKAP5, GRM7, ANKS1B, SLC44A3, CACHD1, SPOCK3, ZBTB20, SATB2, ZNF202, RIMS2, COPS9,
TMEM225, EPHA6, MADCAM1, KYNU, SERPINF2, CSMD1, ERC2, RYR2, C13orf42, DLGAP1, OR6T1, PTPRM, DPYSL2, LRMDA, LINC00189, CAPN13, CHST9, PTPRG, TGFBI, CASC15, GLI3, TMCC3, LPL, MED27, CTIF,
PDE10A, CD109, NELL1, GBP6, ZNF592, UHRF1, TAFA2, CHCHD6, CTTNBP2, LOC100505776, IST1, LIPC, EPB41L3, FAM13A, GRM1, MLLT3, TSHZ3, NCS1, F13A1, MOB3B, MYO10, SIRPB2, CDK5RAP1, SLC4A7, KCNMA1,
LRTM2, CHSY3, ATXN7L1, ALMS1, WRN, PLXNC1, SLC8A3, ESD, LOC100506474, SHISA6, CCDC162P, TREM1, KCTD17, LPAR5, THSD7A, FABP3, EDAR, SLC8A1, KCNQ5, MMRN1, NFASC, ALPK3, COLQ, PAK6, ELMOD2,
DLGAP3, NUMB, SH3GL2, PTPRD, MRPL3, PRKN, MTCL2, SIM2, ADGB, FARP1, GCM1, TSPEAR, ALOX5AP, NALCN, CNTNAP5, CHSY1, MEGF11, KLHL14, OLFM1, EIF6, SUGP1, CACNA2D3, AGPAT4, ENPP4, KDM4B,
PALLD, LYSMD2, SPMIP3, DLC1, TTL, IGF1R, CLIC5, PATJ, FMN1, GRIK2, GARIN3, ATP2B4, TTC17, ZIC5, SGCZ, ETV1, LRRC8A, TCF12, PRPF18, LOC401324, PTTG1, NCOR2, BBOX1, NBAS, KLK14,
C9, CPN1, SUSD1, PZP, METTL13, TGM5, RNF157, NBEA, CORO2A, RAPGEF5, PARVA, SOX13, CPNE4, TMOD2, SMCHD1, CCDC172, SELENOS, BCAS1, CADPS, KIAA0319, DDX27, LRRTM4, LTBP1, PRLR, TSHZ2,
DTNB, ZNF12, ANK2
